Gene set: catecholamine uptake
Species: Homo sapiens
Database: Harmonizome dataset GO Biological Process Annotations 2023
Description: The directed movement of catecholamine into a cell. (Gene Ontology, GO_0090493)
Link: http://amigo.geneontology.org/amigo/term/GO_0090493
Set type: biological process
Association: gene-biological process associations from curated gene annotations
Measurement: association by literature curation

Genes (7):
- SLC6A2 (solute carrier family 6 member 2)
- SLC29A4 (solute carrier family 29 member 4)
- SLC22A1 (solute carrier family 22 member 1)
- MAPK15 (mitogen-activated protein kinase 15)
- SLC22A2 (solute carrier family 22 member 2)
- SLC22A3 (solute carrier family 22 member 3)
- SLC6A3 (solute carrier family 6 member 3)
